GO term: blood vessel lumenization
Species: Canis lupus familiaris
Database: Gene Ontology annotations
Description: The process in which a developing blood vessel forms an endothelial lumen through which blood will flow.
Identifier: GO:0072554
Parent terms: is a endothelial tube morphogenesis; part of blood vessel morphogenesis
Aspect: biological process
Evidence codes: IEA electronic annotation

Genes annotated directly (1):
- DLL4 (delta like canonical Notch ligand 4): involved in, IEA
